Organism: Mus musculus
Source: miEAA, GO Annotations indirect mature

microRNAs (2):
- mmu-miR-181a-5p
- mmu-miR-297a-5p

microRNA set: esophagus smooth muscle contraction (GO:0014846)
